Organism: Homo sapiens
Source: MSigDB 2026.2.Hs, KEGG legacy pathways

Members (16):
- ENPP1 (ectonucleotide pyrophosphatase/phosphodiesterase 1)
- VNN2 (vanin 2)
- UPB1 (beta-ureidopropionase 1)
- PANK1 (pantothenate kinase 1)
- DPYS (dihydropyrimidinase)
- COASY (Coenzyme A synthase)
- ENPP3 (ectonucleotide pyrophosphatase/phosphodiesterase 3)
- PPCDC (phosphopantothenoylcysteine decarboxylase)
- PANK2 (pantothenate kinase 2)
- VNN1 (vanin 1)
- PANK4 (pantothenate kinase 4 (inactive))
- PANK3 (pantothenate kinase 3)
- PPCS (phosphopantothenoylcysteine synthetase)
- BCAT1 (branched chain amino acid transaminase 1)
- BCAT2 (branched chain amino acid transaminase 2)
- DPYD (dihydropyrimidine dehydrogenase)

Set: KEGG_PANTOTHENATE_AND_COA_BIOSYNTHESIS
Pantothenate and CoA biosynthesis
Exact source: hsa00770
